Organism: Homo sapiens
Source: CellMarker 2.0
Tissue: Tonsil
Condition: normal

Marker genes (2):
- CXCR5 (C-X-C motif chemokine receptor 5): experiment (PMID 34534436)
- PDCD1 (programmed cell death 1): reported as PD-1; experiment (PMID 34534436)

Cell type: Follicular T helper-like memory cell, Tonsil
Papers: Follicular Helper–like T Cells in the Lung Highlight a Novel Role of B Cells in Sarcoidosis. American journal of respiratory and critical care medicine 2021 (PMID 34534436)
